Organism: Mus musculus
Source: Enrichr library MGI Mammalian Phenotype 2017
Set type: genes associated with a phenotype

Genes (16):
Fas, Fasl, Wt1, Kit, Hmox1, Ccr1, Magi2, Cd1d1, Nfe2l2, Tnfrsf13b, C1qa, Col4a4, Serpine1, Gas6, Col4a3, Nphs2

Set: MP:0011506 glomerular crescent
